GABA(A) receptor beta-2 (GABRB2)
Therapeutic Target Database, successful target

Gene: GABRB2
Synonyms: GABRB2; GABA(A) receptor subunit beta-2
Class: Neurotransmitter receptor
Function: Component of the heteropentameric receptor for GABA, the major inhibitory neurotransmitter in the vertebrate brain. Functions also as histamine receptor and mediates cellular responses to histamine. Functions as receptor for diazepines and various anesthetics, such as pentobarbital; these are bound at a separate allosteric effector binding site. Functions as ligand- gated chloride channel.

Drugs by highest clinical status
Approved: Ethchlorvynol (antagonist); THIOCOLCHICOSIDE (inhibitor)
approved: Allopregnanolone (inhibitor)
Phase 3: ZK-93423 (inhibitor)
Phase 2: GSK683699 (inhibitor)
Discontinued in Phase 3: ELTANOLONE (inhibitor)
Discontinued in Phase 1: U-78875 (inhibitor)
Terminated: CGS-9896 (inhibitor)
Investigative: 4-(biphenyl-3-yl)-5-(piperidin-4-yl)isoxazol-3-ol (inhibitor); N-(p-methylbenzyl)-5-nitroindol-3-ylglyoxylamide (inhibitor); N-benzyl-2-(5-nitro-1H-indol-3-yl)-2-oxoacetamide (inhibitor); N-butyl-2-(1H-indol-3-yl)-2-oxoacetamide (inhibitor); 6-Methyl-2-oxa-spiro[4.4]nonan-1-one (inhibitor); 3,3-Diethyl-dihydro-furan-2-one (inhibitor); 3-Ethyl-3-methyl-dihydro-furan-2-one (inhibitor); 3,3-Diisopropyl-dihydro-furan-2-one (inhibitor); Ridine-5-carboxylic acid ethyl ester (inhibitor); 4-(4-chlorophenyl)-1-pyrid-2-yl-pyrazole (inhibitor); 3-carboxy-6-ethyl-4-quinolone (inhibitor); 3-Isopropyl-3-methyl-dihydro-furan-2-one (inhibitor); (9-Benzyl-9H-purin-6-yl)-cyclopropyl-amine (inhibitor); 3-ethoxycarbonyl-6-ethyl-2-methyl-4-quinolone (inhibitor); N-Indan-1-yl-2-(1H-indol-3-yl)-2-oxo-acetamide (inhibitor); 6-ethyl-3-propoxycarbonyl-4-quinolone (inhibitor); N-butyl-2-(5-nitro-1H-indol-3-yl)-2-oxoacetamide (inhibitor); 1-Methyl-5-oxa-spiro[2.4]heptan-4-one (inhibitor); 3-Methyl-9H-beta-carboline (inhibitor); 3-ethoxycarbonyl-6-propyl-4-quinolone (inhibitor); 6-ethyl-3-pentoxycarbonyl-4-quinolone (inhibitor); 5-(piperidin-4-yl)isoxazol-3-ol (inhibitor); 6-ethyl-3-(3-pentoxycarbonyl)-4-quinolone (inhibitor); 3-butoxycarbonyl-4-quinolone (inhibitor); 1-(4-chlorophenyl)-4-phenyl-1H-imidazole (inhibitor); 6-ethyl-3-i-propoxycarbonyl-4-quinolone (inhibitor); 3-Ethyl-3-isopropyl-dihydro-furan-2-one (inhibitor); CGS-13767 (inhibitor); 6-ethyl-3-(2-methylbutoxycarbonyl)-4-quinolone (inhibitor); N-Benzyl-2-(1H-indol-3-yl)-2-oxo-acetamide (inhibitor); 3-ethoxycarbonyl-4-quinolone (inhibitor); 2-Thiophen-2-yl-3H-imidazo[4,5-c]quinoline (inhibitor); 3-cyclopentoxycarbonyl-6-ethyl-4-quinolone (inhibitor); 2-(9-Benzyl-9H-purin-6-ylamino)-ethanol (inhibitor); 6-benzyl-3-propylaminocarbonyl-4-quinolone (inhibitor); 2-Isoxazol-5-yl-3H-imidazo[4,5-c]quinoline (inhibitor); 6-bromo-3-ethoxycarbonyl-2-methyl-4-quinolone (inhibitor); GNF-PF-4421 (inhibitor); 4-Benzyl-5-piperidin-4-yl-isoxazol-3-ol (inhibitor); 3-Isothiocyanato-9H-beta-carboline (inhibitor); 4-(2-aminoethyl)-1,2,5-oxadiazol-3-ol (inhibitor); 3-butoxycarbonyl-6-ethyl-4-quinolone (inhibitor); 3-amino-3-demethoxythiocolchicine (inhibitor); 6,9-Dimethyl-2-oxa-spiro[4.4]nonan-1-one (inhibitor); 4-Naphthalen-1-yl-5-piperidin-4-yl-isoxazol-3-ol (inhibitor); BETA-CCM (inhibitor); 3-tert-Butyl-3-ethyl-dihydro-furan-2-one (inhibitor); 1,1-Dimethyl-5-oxa-spiro[2.4]heptan-4-one (inhibitor); U-89267 (inhibitor); RO-145974 (inhibitor); 6-ethyl-3-(2-ethylbutoxycarbonyl)-4-quinolone (inhibitor); 6-ethyl-3-propylaminocarbonyl-4-quinolone (inhibitor); 2-(4-chlorophenyl)-5-phenyl-4-isoxazolin-3-one (inhibitor); RO-145975 (inhibitor); 4-Naphthalen-2-yl-5-piperidin-4-yl-isoxazol-3-ol (inhibitor); 6-benzyl-3-propoxycarbonyl-4-quinolone (inhibitor); RO-147437 (inhibitor); 6,6-Dimethyl-2-oxa-spiro[4.4]nonan-1-one (inhibitor); RO-194603 (inhibitor); GNF-PF-3645 (inhibitor)
Investigative: 3-butylaminocarbonyl-6-ethyl-4-quinolone (inhibitor); 2-Oxa-spiro[4.4]nonan-1-one (inhibitor); 4-Phenyl-5-piperidin-4-yl-isoxazol-3-ol (inhibitor); 6-bromo-3-ethoxycarbonyl-4-quinolone (inhibitor); 6-ethyl-3-(3-methylbutoxycarbonyl)-4-quinolone (inhibitor); 6-benzyl-3-ethoxycarbonyl-4-quinolone (inhibitor); 3-demethoxy-3-D-lyxopyranosylaminothiocolchicine (inhibitor); 3-demethoxy-3-D-xylopyranosylaminothiocolchicine (inhibitor); 3-demethoxy-3-L-fucopyranosylaminothiocolchicine (inhibitor); 3-demethoxy-3D-glucopyranosylaminothiocolchicine (inhibitor); 3-demethoxy-3-D-mannopyranosylaminothiocolchicine (inhibitor); CI-218872 (inhibitor); 5-[(1R)-1-ammonioethyl]isoxazol-3-olate (inhibitor); (2E,4S)-4-ammoniopent-2-enoate (inhibitor); (4R)-4-ammoniopentanoate (inhibitor); (4S)-4-ammoniopentanoate (inhibitor); 5-[(1S)-1-ammonioethyl]isoxazol-3-olate (inhibitor); Ro-15-3505 (inhibitor); [3H]Ro154513 (inhibitor); [3H]CGS8216 (inhibitor); AMENTOFLAVONE (inhibitor); TBPS (blocker (channel blocker))
